chemokine receptor antagonist activity
Mus musculus, Gene Ontology annotations

Interacts with chemokine receptors to reduce the action of a chemokine.

Identifier: GO:0046817
Parent terms: is a receptor antagonist activity
Aspect: molecular function
Evidence codes: IEA electronic annotation; ISO sequence orthology; ISS sequence or structural similarity

Genes annotated directly (1):
- Ccl5 (C-C motif chemokine ligand 5): enables, ISS; IEA; ISO
